# CCR4-NOT core complex

Organism: Dictyostelium discoideum
Source: Gene Ontology annotations
Aspect: cellular component
Evidence codes: IBA biological aspect of ancestor; IEA electronic annotation; ISS sequence or structural similarity

The core of the CCR4-NOT complex. In Saccharomyces the CCR4-NOT core complex comprises Ccr4p, Caf1p, Caf40p, Caf130p, Not1p, Not2p, Not3p, Not4p, and Not5p.

Genes annotated directly (5):
- DDB_G0284577 (NOT2/NOT3/NOT5 family protein): part of, IEA; ISS; IBA
- DDB_G0272056 (NOT2/NOT3/NOT5 family protein): part of, IEA; IBA
- DG1040 (hypothetical protein): part of, IEA; ISS; IBA
- DDB_G0289461 (endonuclease/exonuclease/phosphatase domain-containing protein): part of, ISS
- DDB_G0275005 (RING zinc finger-containing protein): part of, ISS

Genes annotated directly: part of, IBA (4):
DDB_G0269778, DDB_G0275289, DDB_G0284217, DDB_G0285269

Identifier: GO:0030015
Parent terms: is a intracellular protein-containing complex; part of CCR4-NOT complex
